Organism: Homo sapiens
Source: Harmonizome dataset GDSC Cell Line Gene Expression Profiles
Set type: cell line
Association: gene-cell line associations by differential expression of gene across cell lines
Measurement: gene expression by microarray

High expression (242):
LRRC36, PHKB, GDAP2, RNF114, STXBP3, WARS2, PEX13, TYW1, ATG5, ARFIP1, SUMO1, PPP1R7, PRMT2, PPA2, NAE1, CLCC1, CHCHD2, NIT2, SEC22A, UBE2A, PEX11A, TSPYL1, PXMP4, UEVLD, MPHOSPH6,
ZNF350, MAN1A2, CAPZA1, AP1G1, ALOX15, CSDE1, TAB2, TMEM184C, ZNF675, GDE1, PSMD10, RHOC, IL17RC, GABARAPL2, ATP6V0D1, SRD5A1, HACD1, PSMA5, PDSS2, SIAH1, HSD17B1, LGALS8, DAP, UBA3, MCTS1,
VPS26C, TMCC1, CCDC121, UBE2G1, PHGDH, BCAS2, CHMP3, SEC22B, TRADD, ETFDH, FTCD, ATG3, UNC50, CYP4B1, MRPL19, SNX4, ZNF274, ALDH3A2, THOC7, SARS1, SNX19, DNAJA2, ALDH3B2, METTL5, SHMT1,
LANCL2, RAP2C, ANXA9, ECE2, SUMO3, YIPF4, RGL2, PRKRA, TDRD12, PDHX, FBXO3, FOXO3, GJA5, OLFM4, ADI1, MOB1A, TMEM9B, SOS1, BPGM, SELENOP, MRPS17, MTX2, PPID, RWDD1, ALAD,
TRIM17, TRIM68, RXFP3, GTF2H1, TALDO1, ZFAND6, ATP5PO, H3C10, HTATSF1, HIBCH, NIPSNAP2, SCPEP1, PPP1R3D, KLF8, SNX3, STAG2, ITGAE, C1D, RAD1, SKIC8, ADAT1, CSTF1, GSS, ETFA, NCKAP1,
CD164, HACD2, IFNAR1, CEPT1, SDHD, SLC15A2, WWOX, SAR1B, NINJ1, SP3, SH3GLB2, GNAI3, BRIX1, VGLL1, PSMD7, DPM1, HTATIP2, SIKE1, KARS1, PSMD6, ZNF415, NDUFA10, NECAB3, BRAF, RAP1A,
HAT1, CCT6A, BCL6, IDH1, STK3, OSR2, STAM, SUCLG2, FIG4, MIS12, PSCA, VTCN1, CDC73, CD58, C1GALT1C1, PAFAH1B1, TPD52L1, ITFG1, KCNS3, ATG4A, TCFL5, TM2D1, MBD4, RNASEH1, NUDT21,
TMLHE, DCLRE1B, PIP, RAD23B, RNF6, PPCS, ANAPC13, AIFM1, CYP4F8, UGT1A6, PEPD, NDUFB3, RIOX2, ZSCAN31, DHRS2, SNUPN, SFXN1, ATMIN, SEC61G, DCUN1D1, CLDN8, PLPP3, AKR1B10, MXRA5, BLVRB,
SULT2B1, ZFP64, H1-2, CES2, LRBA, MAPK9, H2BC21, IL1R1, HIPK1, CD46, NRAS, LAMTOR5, TPMT, POT1, USP10, SULT1A1, PGRMC1, MOB4, TOR1A, UBE2E3, TAX1BP1, NQO1, ADIPOR1, ZBTB35, CIB2,
TMEM144, CEP70, G6PD, WDR3, RIT1, MPPE1, HEBP2, MSX2, CUL2, GBA3, HDHD3, MGP, BRCC3, SPG21, CP, RBMX2, HSD17B2

Low expression (296):
POLL, CHUK, ACTR1A, AKT1, TRAK1, NPC1, RNF8, PPRC1, ACADS, TAF5, TIAL1, FBXW12, EPB41L5, TRIM28, TUBGCP2, SEPTIN11, ATXN2L, HCFC1, TSPAN3, PPP1R12A, PDCD11, EDNRA, FAM120C, ARHGDIA, CROCC,
PES1, CABP1, DDX56, ENTPD6, AMT, GPSM3, PISD, PMM1, RRP9, DEPDC5, PPP1R3C, MMP24, HTR1F, OR7E156P, EIF3A, OSBPL8, UNC119, THOC6, RAB11FIP2, KRR1, KLC1, INTS9, GANAB, PPP2R2A, ZBTB44,
DHRS7B, NAP1L1, CUEDC2, BUB3, NT5DC2, FKBP11, KDM8, YBX1, MTMR1, SHOC2, ASB1, PPP6R2, SERPINB8, ZDHHC17, RAB36, DGKD, SUZ12P1, ACOT7, SDK2, TFB1M, SND1-IT1, BAHD1, BAZ1B, ENO2, SUPT16H,
PDE10A, ADAMDEC1, PSMD3, FMNL2, SF3B2, CYP7B1, ESD, LUC7L, ENTPD4, ZRSR2P1, ATP8B2, ZNF76, ARHGAP19, GTF3C1, SART3, RBM19, SLC12A7, NOS3, CLEC4M, FGF18, PRDM4, METTL3, HPS4, LMNB2, CSRP2,
MPP1, DNAJA4, ZNF337, B4GALNT1, CYP2U1, UBE2O, KHDRBS1, CSNK2A1, HSD17B4, HARS1, MMS19, H2BC8, OR7E24, PDE6B, MRPL52, DDX42, XPNPEP1, MSR1, POLD1, PCNX1, MMP14, PLPP1, EIF3B, FSCN1, IPO13,
CSNK1E, TUBA1C, ILF3, TNKS, XPO6, IFT54, PTBP1, LYL1, SCCPDH, TUBA1A, KEAP1, MGRN1, NOL12, CASKIN2, CCDC59, KPNB1, NPFF, CD2BP2, LAS1L, RNF40, CNTFR, ERI3, MACF1, DGCR6L, HDAC9,
ZDHHC6, KRT81, HACL2, CXXC1, WRAP73, NOLC1, PGS1, INPPL1, INTS11, NOMO2, CDCA4, NXF1, BTN2A2, NHLRC2, PHLPP1, ACIN1, UBAP2L, BCO1, BLMH, FUBP1, PRDX3, SSRP1, BTAF1, YTHDC1, OGA,
LRRC59, CEP152, NACC1, PITPNM1, SPART, UBE2M, RBM10, KCNN2, TUBA1B, ISG20, PCDHB8, INPP5F, PRPF3, PAM16, CD320, CDC25B, TNFSF9, MXRA7, PIM2, KLK3, RELN, QPCT, PFKM, GPC6, AEN,
PRELP, ZNF271P, SMARCD1, ARL3, CA5BP1, ABCB7, BNC2, HELLS, SUPT6H, CHD8, KLHL23, MTMR9, UBE2G2, RLF, LPAR4, INTS3, ROBO2, PLOD1, NFE2L1, KDM1A, NOC3L, TAF9B, POLG2, SLC43A1, BAZ2A,
ABRAXAS2, TRMT112, UBE2Z, ZNF551, HNRNPDL, RAD54L, RAD54B, PFDN6, TINF2, B3GAT3, COX15, MAT2A, CD180, MARK3, DDX39A, SCN11A, ATAD3A, ADAMTS13, CST3, ZNF518A, DAAM2, HGS, LDHB, PPP6R3, SCARB1,
PTPRR, ATP2B1, TTN, R3HCC1, GPM6A, TRMT9B, ITGAL, WDR74, ENPEP, ERN2, CD7, RECQL5, CHST2, PANK4, CRKL, SLC26A2, PTGDS, NONO, NUBP2, AP1S2, HNRNPD, ZNF606, MED24, AVP, STEAP1,
SRM, PSPC1, MCM7, ZFC3H1, OPRK1, ARID5A, PDLIM4, NRSN2, CNR2, PYGB, CES1P1, E4F1, SOCS3, PRP4K, OR10H1, UBE2I, BUD31, KIAA0894, GNB2, FNBP4, SLC25A6

Gene list: BT-20
Human, Caucasian, breast, carcinoma cell line. Morphology: epithelial-like; species: human, Caucasian female 74 years old; tissue: breast; tumor: carcinoma. (BRENDA Tissue and Enzyme Source Ontology, BTO_0001466)
